Organism: Rattus norvegicus
Source: Gene Ontology annotations
Aspect: biological process
Evidence codes: IEA electronic annotation; IEP expression pattern

Genes annotated directly (17):
- Chka (choline kinase alpha): involved in, IEP PMID:7852267
- Cyp1a1 (cytochrome P450, family 1, subfamily a, polypeptide 1): involved in, IEP PMID:10772642; IEP PMID:19889059
- Cyp1b1 (cytochrome P450, family 1, subfamily b, polypeptide 1): involved in, IEP PMID:19889059
- Cyp2e1 (cytochrome P450, family 2, subfamily e, polypeptide 1): involved in, IEP PMID:19889059
- Cyp4a3 (cytochrome P450, family 4, subfamily a, polypeptide 3): involved in, IEP PMID:19889059
- Cyp4f37 (cytochrome P450, family 4, subfamily f, polypeptide 37): involved in, IEP PMID:19889059
- Cyp4f4 (cytochrome P450, family 4, subfamily f, polypeptide 4): involved in, IEP PMID:19889059
- Cyp4f5 (cytochrome P450, family 4, subfamily f, polypeptide 5): involved in, IEP PMID:19889059
- Ephx2 (epoxide hydrolase 2): involved in, IEP PMID:19889059
- Hmox1 (heme oxygenase 1): involved in, IEP PMID:19889059
- Nppa (natriuretic peptide A): involved in, IEP PMID:19889059
- Nppb (natriuretic peptide B): involved in, IEP PMID:19889059
- Orm1 (orosomucoid 1): involved in, IEP PMID:16300371
- Ugt1a6a (UDP glucuronosyltransferase family 1 member A6a): involved in, IEP PMID:10845702
- Ugt1a7c (UDP glucuronosyltransferase 1 family, polypeptide A7C): involved in, IEP PMID:10845702; IEA
- Ugt1a8 (UDP glucuronosyltransferase family 1 member A8): involved in, IEA
- Ugt1a9 (UDP glucuronosyltransferase family 1 member A9): involved in, IEA

Further genes annotated to more specific terms (1):
- Ahr (aryl hydrocarbon receptor)

GO term: response to 3-methylcholanthrene
Any process that results in a change in state or activity of a cell or an organism (in terms of movement, secretion, enzyme production, gene expression, etc.) as a result of a 3-methylcholanthrene stimulus.
Identifier: GO:1904681
Parent terms: is a response to polycyclic arene
Child terms with annotated genes: cellular response to 3-methylcholanthrene (2)
